Proliferative cell, Lung
Homo sapiens, CellMarker 2.0

Papers: Collagen-producing lung cell atlas identifies multiple subsets with distinct localization and relevance to fibrosis. Nature communications 2020 (PMID 32317643)
Tissue: Lung
Condition: normal

Marker genes (2):
- CDC20 (cell division cycle 20): experiment (PMID 32317643)
- MKI67 (marker of proliferation Ki-67): experiment (PMID 32317643)
